# amino acid salvage

Organism: Homo sapiens
Source: Harmonizome dataset GO Biological Process Annotations 2015
Set type: biological process

Any process which produces an amino acid from derivatives of it, without de novo synthesis. (Gene Ontology, GO_0043102)

Genes (11):
ADI1, APIP, BHMT, BHMT2, EIF2B1, EIF2B2, EIF2B4, ENOPH1, GOT1, MRI1, MTAP

Link: http://amigo.geneontology.org/amigo/term/GO:0043102
